Alveolar cell carcinoma
Homo sapiens, Human Phenotype Ontology gene annotations

Adenocarcinoma of the Bronchus.

Identifier: HP:0006519
Parent terms: is a Neoplasm of the tracheobronchial system

Genes with this phenotype in their diseases (19):
- BRAF (B-Raf proto-oncogene, serine/threonine kinase): lung cancer (OMIM:211980)
- CASP8 (caspase 8): lung cancer (OMIM:211980)
- CYP2A6 (cytochrome P450 family 2 subfamily A member 6): lung cancer (OMIM:211980)
- EGFR (epidermal growth factor receptor): lung cancer (OMIM:211980)
- ERBB2 (erb-b2 receptor tyrosine kinase 2): lung cancer (OMIM:211980)
- ERCC6 (ERCC excision repair 6, chromatin remodeling factor): lung cancer (OMIM:211980)
- FASLG (Fas ligand): lung cancer (OMIM:211980)
- IRF1 (interferon regulatory factor 1): lung cancer (OMIM:211980)
- KRAS (KRas proto-oncogene, GTPase): lung cancer (OMIM:211980)
- MAP3K8 (mitogen-activated protein kinase kinase kinase 8): lung cancer (OMIM:211980)
- MUC5B (mucin 5B, oligomeric mucus/gel-forming): interstitial lung disease 2 (OMIM:178500)
- PIK3CA (phosphatidylinositol-4,5-bisphosphate 3-kinase catalytic subunit alpha): lung cancer (OMIM:211980)
- PPP2R1B (protein phosphatase 2 scaffold subunit Abeta): lung cancer (OMIM:211980)
- PRKN (parkin RBR E3 ubiquitin protein ligase): lung cancer (OMIM:211980)
- SFTPA2 (surfactant protein A2): interstitial lung disease 2 (OMIM:178500)
- SFTPC (surfactant protein C): interstitial lung disease 2 (OMIM:178500)
- SLC67A1 (solute carrier family 67 member 1): lung cancer (OMIM:211980)
- TERC (telomerase RNA component): interstitial lung disease 2 (OMIM:178500)
- TERT (telomerase reverse transcriptase): interstitial lung disease 2 (OMIM:178500)
